# CLSPN

Organism: Homo sapiens
Source: Harmonizome dataset Pathway Commons Protein-Protein Interactions
Set type: interacting protein
Association: protein-protein associations from low-throughput or high-throughput protein-protein interaction data
Measurement: association by data aggregation

claspin. The product of this gene is an essential upstream regulator of checkpoint kinase 1 and triggers a checkpoint arrest of the cell cycle in response to replicative stress or DNA damage. The protein is also required for efficient DNA replication during a normal S phase. Multiple transcript variants encoding different isoforms have been found for this gene. [provided by RefSeq, Jun 2010] (NCBI Entrez Gene Database, 63967)

Genes (36):
ATR, ATRIP, BRCA1, BTRC, CASP7, CDC20, CDC45, CDC7, CDK9, CEP250, CHEK1, FBXW11, FZR1, HERC2, LTA, MSH6, PCNA, PLK1, PMS2, POLD1, RAD17, RAD9A, RPA2, SFN, SUMO2,
TIMELESS, UBC, USP28, USP29, USP7, YWHAB, YWHAE, YWHAG, YWHAH, YWHAQ, YWHAZ

Link: http://www.ncbi.nlm.nih.gov/gene/63967
